monoatomic anion:sodium symporter activity
Macaca mulatta, Gene Ontology annotations

Enables the transfer of a solute or solutes from one side of a membrane to the other according to the reaction: monoatomic anion(out) + Na+(out) = monoatomic anion(in) + Na+(in).

Identifier: GO:0015373
Parent terms: is a monoatomic anion:monoatomic cation symporter activity; is a solute:sodium symporter activity
Child terms with annotated genes: sodium:iodide symporter activity (1); sodium:chloride symporter activity (15)
Aspect: molecular function
Evidence codes: IEA electronic annotation

Genes annotated directly (1):
- SLC5A5 (solute carrier family 5 member 5): enables, IEA

Further genes annotated to more specific terms (15):
- SLC6A8 (solute carrier family 6 member 8)
- SLC6A11 (solute carrier family 6 member 11)
- SLC12A1 (solute carrier family 12 member 1)
- SLC18A2 (solute carrier family 18 member A2)
- SLC6A1 (solute carrier family 6 member 1)
- SLC6A6 (solute carrier family 6 member 6)
- SLC6A18 (solute carrier family 6 member 18)
- SLC6A2 (solute carrier family 6 member 2)
- SLC12A2 (solute carrier family 12 member 2)
- SLC12A3 (solute carrier family 12 member 3)
- SLC18A1 (solute carrier family 18 member A1)
- SLC6A13 (solute carrier family 6 member 13)
- SLC6A4 (solute carrier family 6 member 4)
- SLC6A12 (solute carrier family 6 member 12)
- SLC6A3 (solute carrier family 6 member 3)
